GO0051131 chaperone mediated protein complex assembly
Mus musculus, miEAA, miRWalk GO mature

microRNAs (1):
mmu-miR-297a-5p
